microRNA set: sterol 12-alpha-hydroxylase activity (GO:0008397)
Species: Homo sapiens
Database: miEAA, GO Annotations indirect mature

microRNAs (28):
hsa-miR-10a-5p, hsa-miR-1827, hsa-miR-1910-3p, hsa-miR-219b-3p, hsa-miR-2467-3p, hsa-miR-302a-5p, hsa-miR-302f, hsa-miR-3612, hsa-miR-422a, hsa-miR-4468, hsa-miR-455-3p, hsa-miR-4649-3p, hsa-miR-4695-5p, hsa-miR-4720-3p, hsa-miR-4722-5p, hsa-miR-4756-3p, hsa-miR-4768-3p, hsa-miR-4804-3p, hsa-miR-6499-3p, hsa-miR-650, hsa-miR-6511a-5p, hsa-miR-6516-5p, hsa-miR-665, hsa-miR-6771-3p, hsa-miR-6808-5p,
hsa-miR-6840-3p, hsa-miR-6893-5p, hsa-miR-940
